Organism: Homo sapiens
Source: Harmonizome dataset GO Biological Process Annotations 2023
Set type: biological process
Association: gene-biological process associations from curated gene annotations
Measurement: association by literature curation

Genes (24):
FGF13, PLEKHH2, NAV3, ATXN7, TPX2, CAMSAP2, MID1IP1, ARHGEF2, HDGFL3, APC, PIK3CA, SPEF1, LIMA1, KATNB1, TRIM54, CIB1, CLASP2, CKAP2, APC2, TTBK2, TAOK1, STMN2, BMERB1, CLASP1

Gene set: negative regulation of protein depolymerization
Any process that stops, prevents or reduces the frequency, rate or extent of protein depolymerization. (Gene Ontology, GO_1901880)
Link: http://amigo.geneontology.org/amigo/term/GO_1901880
